Organism: Homo sapiens
Source: Harmonizome dataset GO Biological Process Annotations 2023
Set type: biological process
Association: gene-biological process associations from curated gene annotations
Measurement: association by literature curation

Genes (9):
SLC66A1 SLC25A29 SLC38A9 SLC25A15 SLC7A6 SLC7A1 CLN3 SLC7A7 SLC25A2

Gene list: basic amino acid transmembrane transport
Link: http://amigo.geneontology.org/amigo/term/GO_1990822
